immunodeficiency, common variable, 5
Homo sapiens, GenCC gene-disease validity submissions

Identifier: MONDO:0013285

Genes (1):
- MS4A1 (membrane spanning 4-domains A1): limited (autosomal recessive, ClinGen) PMID:14688067 PMID:20038800; limited (unknown, Labcorp Genetics (formerly Invitae)) PMID:20038800 PMID:27084067; moderate (autosomal recessive, PanelApp Australia) PMID:20038800 PMID:23966626
